GO term: protein antigen binding
Species: Bos taurus
Database: Gene Ontology annotations
Description: Binding to a protein antigen.
Identifier: GO:1990405
Parent terms: is a antigen binding; is a protein binding
Aspect: molecular function
Evidence codes: IEA electronic annotation

Genes annotated directly (1):
- LCK (LCK proto-oncogene, Src family tyrosine kinase): enables, IEA
